Organism: Pseudomonas aeruginosa PAO1
Source: Gene Ontology annotations
Aspect: molecular function
Evidence codes: IBA biological aspect of ancestor; IEA electronic annotation

Genes annotated directly (2):
- hisS: enables, IEA; IBA
- PA4939 (ATP phosphoribosyltransferase): enables, IBA

GO term: histidine-tRNA ligase activity
Catalysis of the reaction: ATP + L-histidine + tRNA(His) = AMP + diphosphate + L-histidyl-tRNA(His).
Identifier: GO:0004821
Synonyms: histidyl-tRNA synthetase activity
Parent terms: is a aminoacyl-tRNA ligase activity
